Drug targets in DrugBank (Homo sapiens), target genes, then the drug

HSD11B1: 1-{[(3R)-3-methyl-4-({4-[(1S)-2,2,2-trifluoro-1-hydroxy-1-methylethyl]phenyl}sulfonyl)piperazin-1-yl]methyl}cyclopropanecarboxamide
HSD11B1: 2-(2-CHLORO-4-FLUOROPHENOXY)-2-METHYL-N-[(1R,2S,3S,5S,7S)-5-(METHYLSULFONYL)-2-ADAMANTYL]PROPANAMIDE
HSD11B1: 2-(6-{[(3-chloro-2-methylphenyl)sulfonyl]amino}pyridin-2-yl)-N,N-diethylacetamide
HSD11B1: AZD-4017
HSD11B1: Carbenoxolone
HSD11B1: INCB13739
HSD11B1: N-cyclopropyl-N-(trans-4-pyridin-3-ylcyclohexyl)-4-[(1S)-2,2,2-trifluoro-1-hydroxy-1-methylethyl]benzamide
HSD11B1: N-{1-[(1-carbamoylcyclopropyl)methyl]piperidin-4-yl}-N-cyclopropyl-4-[(1S)-2,2,2-trifluoro-1-hydroxy-1-methylethyl]benzamide
HSD11B2: Formebolone
HSD17B1: Androstanedione
HSD17B1: EM-1745
HSD17B1, ESR1: Equilin
HSD17B10: 1-Azepan-1-Yl-2-Phenyl-2-(4-Thioxo-1,4-Dihydro-Pyrazolo[3,4-D]Pyrimidin-5-Yl)Ethanone Adduct
HSD17B4: (R)-3-hydroxydecanoyl-CoA
HSD3B2, HSD3B1, ESR1, ESR2: Trilostane
HSF1, HSPA1B, HSPA1A: Bimoclomol
HSP90AA1: (3E)-3-[(phenylamino)methylidene]dihydrofuran-2(3H)-one
HSP90AA1: (5E,7S)-2-amino-7-(4-fluoro-2-pyridin-3-ylphenyl)-4-methyl-7,8-dihydroquinazolin-5(6H)-one oxime
HSP90AA1: 2-(1H-pyrrol-1-ylcarbonyl)benzene-1,3,5-triol
HSP90AA1: 2-AMINO-4-(2,4-DICHLOROPHENYL)-N-ETHYLTHIENO[2,3-D]PYRIMIDINE-6-CARBOXAMIDE
HSP90AA1: 2-[(2-methoxyethyl)amino]-4-(4-oxo-1,2,3,4-tetrahydro-9H-carbazol-9-yl)benzamide
HSP90AA1: 2-amino-4-[2,4-dichloro-5-(2-pyrrolidin-1-ylethoxy)phenyl]-N-ethylthieno[2,3-d]pyrimidine-6-carboxamide
HSP90AA1: 3,6-DIAMINO-5-CYANO-4-(4-ETHOXYPHENYL)THIENO[2,3-B]PYRIDINE-2-CARBOXAMIDE
HSP90AA1: 3-({2-[(2-AMINO-6-METHYLPYRIMIDIN-4-YL)ETHYNYL]BENZYL}AMINO)-1,3-OXAZOL-2(3H)-ONE
HSP90AA1: 4-(1,3-Benzodioxol-5-Yl)-5-(5-Ethyl-2,4-Dihydroxyphenyl)-2h-Pyrazole-3-Carboxylic Acid
HSP90AA1: 4-(1h-Imidazol-4-Yl)-3-(5-Ethyl-2,4-Dihydroxy-Phenyl)-1h-Pyrazole
HSP90AA1: 4-(2,4-dichlorophenyl)-5-phenyldiazenyl-pyrimidin-2-amine
HSP90AA1: 4-(2-methoxyethoxy)-6-methylpyrimidin-2-amine
HSP90AA1: 4-CHLORO-6-(4-PIPERAZIN-1-YL-1H-PYRAZOL-5-YL)BENZENE-1,3-DIOL
HSP90AA1: 4-CHLORO-6-(4-{4-[4-(METHYLSULFONYL)BENZYL]PIPERAZIN-1-YL}-1H-PYRAZOL-5-YL)BENZENE-1,3-DIOL
HSP90AA1: 4-bromo-6-(6-hydroxy-1,2-benzisoxazol-3-yl)benzene-1,3-diol
HSP90AA1: 4-chloro-6-{5-[(2-morpholin-4-ylethyl)amino]-1,2-benzisoxazol-3-yl}benzene-1,3-diol
HSP90AA1: 4-methyl-7,8-dihydro-5H-thiopyrano[4,3-d]pyrimidin-2-amine
HSP90AA1: 4-{[(2R)-2-(2-methylphenyl)pyrrolidin-1-yl]carbonyl}benzene-1,3-diol
HSP90AA1: 5-(5-CHLORO-2,4-DIHYDROXYPHENYL)-N-ETHYL-4-(4-METHOXYPHENYL)-1H-PYRAZOLE-3-CARBOXAMIDE
HSP90AA1: 5-(5-CHLORO-2,4-DIHYDROXYPHENYL)-N-ETHYL-4-(4-METHOXYPHENYL)ISOXAZOLE-3-CARBOXAMIDE
HSP90AA1: 5-(5-CHLORO-2,4-DIHYDROXYPHENYL)-N-ETHYL-4-PIPERAZIN-1-YL-1H-PYRAZOLE-3-CARBOXAMIDE
HSP90AA1: 5-(5-chloro-2,4-dihydroxyphenyl)-N-ethyl-4-[4-(morpholin-4-ylmethyl)phenyl]isoxazole-3-carboxamide
HSP90AA1: 6-(3-BROMO-2-NAPHTHYL)-1,3,5-TRIAZINE-2,4-DIAMINE
HSP90AA1: 8-(2,5-Dimethoxy-Benzyl)-2-Fluoro-9-Pent-9h-Purin-6-Ylamine
